# Benign Mastocytoma

Organism: Homo sapiens
Source: Enrichr library DisGeNET
Set type: genes associated with a disease
Resource: https://www.disgenet.org

Genes (21):
BCL2, BLNK, CASP9, CD276, CSF2, DBA2, HDC, HLA-C, HS2ST1, IL13, IL2, IL4, KIT, KITLG, LINC01194, LMLN, MMP9, NGF, NGFR, SERPINB6, TP53
